Gene set: Growth Disorders
Species: Homo sapiens
Database: Harmonizome dataset HuGE Navigator Gene-Phenotype Associations
Set type: phenotype
Association: gene-phenotype associations by automated GWAS curation
Measurement: genetic association by text-mining

Genes (109):
SHOX, MAPK3, HHIP, IHH, HMGA2, GH1, TCF7L2, DNMT3A, SAXO1, ORC4, NUP37, HLA-DQA1, SUZ12P1, TAC3, PMCH, DIS3L2, CFTR, FBN1, SLC22A4, NSD1, APOE, KIF18A, BMP4, CMA1, IGFBP3,
IGF1, ZBTB38, CDK6, KRT20, AGTR1, ATAD5, KBTBD8, CRLF3, NF1, FREM1, EXT1, INS, EFEMP1, LOC646021, IGF1R, SOS2, IGFALS, TSHB, IL23R, PPARD, GNRHR, ABCB6, SPAG17, CYP2A6, GAREM1,
SUPT3H, LIN28B, LOC646030, ORC6, PHOX2B, CYP11B2, LHX4, ADAP2, SH3GL1P2, ILRUN, MYOD1, CDT1, PTCH1, PPARG, HLA-DQB1, TEFM, BSN, DPRXP4, STAT5B, ACAN, SLC22A5, TSSC4, FGFR1, MAPK1, SOCS2,
GHSR, NINL, ANAPC13, LEP, CENPW, TNF, GHR, AKT1, STAT5A, HLA-DRB1, ATG16L1, SLC6A3, RNF135, CDC6, PTGER4, RPS17P3, LOC400590, ACE, KRAS, NOD2, VDR, PTPN1, PTPN11, H1-3, ZNF678,
AGT, NR3C1, TACR3, ADGRD1, LRRC37B, PALM2AKAP2, ANKRD60, CEP63, ORC1
